# positive regulation of multicellular organismal process

Organism: Xenopus laevis
Source: Gene Ontology annotations
Aspect: biological process
Evidence codes: IEA electronic annotation

Any process that activates or increases the frequency, rate or extent of an organismal process, any of the processes pertinent to the function of an organism above the cellular level; includes the integrated processes of tissues and organs.

Genes annotated directly: acts upstream of or within, IEA (27):
- bmp2.L (bone morphogenetic protein 2 L homeolog)
- bmp2.S (bone morphogenetic protein 2 S homeolog)
- bmp4.L (bone morphogenetic protein 4 L homeolog)
- bmp4.S (bone morphogenetic protein 4 S homeolog)
- bmp7.L (bone morphogenetic protein 7, gene 1 L homeolog)
- bmp7.S (bone morphogenetic protein 7, gene 1 S homeolog)
- ccn1.L (cellular communication network factor 1 L homeolog)
- ccn1.S (cellular communication network factor 1 S homeolog)
- ccn1l.L (cellular communication network factor 1 like L homeolog)
- ccn1l.S (cellular communication network factor 1 like S homeolog)
- cd40.L (CD40 molecule, TNF receptor superfamily member 5 L homeolog)
- cd40.S (CD40 molecule, TNF receptor superfamily member 5 S homeolog)
- crb2.S (crumbs 2, cell polarity complex component S homeolog)
- emilin2.S (elastin microfibril interfacer 2 S homeolog)
- ereg.L (epiregulin L homeolog)
- ereg.S (epiregulin S homeolog)
- kdm1a.L (lysine (K)-specific demethylase 1A L homeolog)
- lck.L (LCK proto-oncogene, Src family tyrosine kinase L homeolog)
- lck.S (LCK proto-oncogene, Src family tyrosine kinase S homeolog)
- mtor.L (mechanistic target of rapamycin kinase L homeolog)
- notch2.L (notch 2 L homeolog)
- notch2.S (notch 2 S homeolog)
- runx1.L (RUNX family transcription factor 1 L homeolog)
- runx1.S (RUNX family transcription factor 1 S homeolog)
- tnfrsf11a.L (tumor necrosis factor receptor superfamily member 11a L homeolog)
- zbtb16.L (zinc finger and BTB domain containing 16 L homeolog)
- zbtb16.S (zinc finger and BTB domain containing 16 S homeolog)

Further genes annotated to more specific terms (81):
- rnf10.S (ring finger protein 10 S homeolog)
- p2ry2.S (purinergic receptor P2Y, G-protein coupled, 2 S homeolog)
- kmt5b.S (lysine methyltransferase 5B S homeolog)
- numbl.L (numb homolog-like L homeolog)
- aplnr.L (apelin receptor L homeolog)
- foxd3.S (forkhead box D3 S homeolog)
- brd4.S (bromodomain containing 4 S homeolog)
- hsph1.L (heat shock protein family H (Hsp110) member 1 L homeolog)
- mtdh.S (metadherin S homeolog)
- tesc.L (tescalcin L homeolog)
- bcl6.L (BCL6, transcription repressor L homeolog)
- hrh1.L (histamine receptor H1 L homeolog)
- foxd3.L (forkhead box D3 L homeolog)
- lhx1.L (LIM homeobox 1 L homeolog)
- cdh2.L (cadherin 2 L homeolog)
- fgf1.L (fibroblast growth factor 1 L homeolog)
- loxl2.L (lysyl oxidase like 2 L homeolog)
- ambra1.S (autophagy/beclin-1 regulator 1 S homeolog)
- fgf2.L (fibroblast growth factor 2 L homeolog)
- gdnf.L (glial cell derived neurotrophic factor L homeolog)
- alx1.L (ALX homeobox 1 L homeolog)
- serpinf1.L (serpin peptidase inhibitor, clade F (alpha-2 antiplasmin, pigment epithelium derived factor), member 1 L homeolog)
- mtpn.L (myotrophin L homeolog)
- crhr1.2.S (corticotropin releasing hormone receptor 1, gene 2 S homeolog)
- serpinf2.S (serpin peptidase inhibitor, clade F (alpha-2 antiplasmin, pigment epithelium derived factor), member 2 S homeolog)
- mtdh.L (metadherin L homeolog)
- olfm1.S (olfactomedin 1 S homeolog)
- panx2.S (pannexin 2 S homeolog)
- aplnr.S (apelin receptor S homeolog)
- tlr3.L (toll like receptor 3 L homeolog)
- amigo1.S (adhesion molecule with Ig-like domain 1 S homeolog)
- panx2.L (pannexin 2 L homeolog)
- tbk1.L (TANK binding kinase 1 L homeolog)
- bmpr2.S (bone morphogenetic protein receptor type II S homeolog)
- tp53bp1.L (tumor protein p53 binding protein 1 L homeolog)
- ripk2.S (receptor interacting serine/threonine kinase 2 S homeolog)
- ripk2.L (receptor interacting serine/threonine kinase 2 L homeolog)
- gdf5.L (growth differentiation factor 5 L homeolog)
- jup.S (junction plakoglobin S homeolog)
- p2ry2.L (purinergic receptor P2Y, G-protein coupled, 2 L homeolog)
- chrm3.L (cholinergic receptor, muscarinic 3 L homeolog)
- def8.L (differentially expressed in FDCP 8 homolog L homeolog)
- cfap20.S (cilia and flagella associated protein 20 S homeolog)
- kmt5c.L (lysine (K)-specific methyltransferase 5C L homeolog)
- rassf10.L (Ras association (RalGDS/AF-6) domain family (N-terminal) member 10 L homeolog)
- scamp5.2.L (secretory carrier membrane protein 5 gene 2 L homeolog)
- foxo3.L (forkhead box O3 L homeolog)
- jak2.L (Janus kinase 2 (a protein tyrosine kinase) L homeolog)
- hes2.L (hes family bHLH transcription factor 2 L homeolog)
- klhl25.L (kelch like family member 25 L homeolog)
- gdf5.S (growth differentiation factor 5 S homeolog)
- casp1.L (caspase 1 L homeolog)
- rara.S (retinoic acid receptor alpha S homeolog)
- frmd8.L (FERM domain containing 8 L homeolog)
- ephb1.S (EPH receptor B1 S homeolog)
- svep1.L (sushi, von Willebrand factor type A, EGF and pentraxin domain containing 1 L homeolog)
- mtpn.S (myotrophin S homeolog)
- serpinf2.L (serpin peptidase inhibitor, clade F (alpha-2 antiplasmin, pigment epithelium derived factor), member 2 L homeolog)
- numb.S (numb homolog S homeolog)
- panx1.L (pannexin 1 L homeolog)
- tgfb1.L (transforming growth factor beta 1 L homeolog)
- hrh1.S (histamine receptor H1 S homeolog)
- srpx2.L (sushi-repeat containing protein X-linked 2 L homeolog)
- ikbke.L (inhibitor of nuclear factor kappa B kinase subunit epsilon L homeolog)
- sox12.S (SRY-box 12 S homeolog)
- scamp5.2.S (secretory carrier membrane protein 5 gene 2 S homeolog)
- brd4.L (bromodomain containing 4 L homeolog)
- hmces.L (5-hydroxymethylcytosine binding, ES cell specific L homeolog)
- adrb1.L (adrenoceptor beta 1 L homeolog)
- gapdh.S (glyceraldehyde-3-phosphate dehydrogenase S homeolog)
- bcl6.S (BCL6, transcription repressor S homeolog)
- hsph1.S (heat shock protein family H (Hsp110) member 1 S homeolog)
- def8.S (differentially expressed in FDCP 8 homolog S homeolog)
- casp1.S (caspase 1 S homeolog)
- foxg1.L (forkhead box G1 L homeolog)
- p2rx7.L (purinergic receptor P2X, ligand gated ion channel, 7 L homeolog)
- batf.L (basic leucine zipper transcription factor, ATF-like L homeolog)
- fgf9.S (fibroblast growth factor 9 S homeolog)
- btg1.S (B-cell translocation gene 1, anti-proliferative S homeolog)
- atpsckmt.S (ATP synthase c subunit lysine N-methyltransferase S homeolog)
- kmt5b.L (lysine methyltransferase 5B L homeolog)

Identifier: GO:0051240
Synonyms: up regulation of multicellular organismal process; up-regulation of multicellular organismal process; upregulation of multicellular organismal process
Parent terms: is a positive regulation of biological process; is a regulation of multicellular organismal process
Regulates: positively regulates multicellular organismal process
Child terms with annotated genes: positive regulation of cytokine production (17); positive regulation of epithelial to mesenchymal transition (3); positive regulation of muscle hypertrophy (2); positive regulation of muscle adaptation (1); positive regulation of nervous system process (2); positive regulation of embryonic development (1); positive regulation of ossification (1); positive regulation of bone resorption (2); positive regulation of vasoconstriction (2); positive regulation of muscle contraction (1); positive regulation of organ growth (1); positive regulation of behavior (1); positive regulation of coagulation (2); positive regulation of cell activation (17); positive regulation of corticotropin secretion (1); positive regulation of nervous system development (15); positive regulation of cartilage development (3); positive regulation of mucus secretion (2); positive regulation of branching involved in ureteric bud morphogenesis (2); positive regulation of animal organ morphogenesis (1); positive regulation of blood circulation (1); positive regulation of hemopoiesis (8); positive regulation of vasculature development (7); positive regulation of epithelial tube formation (1)
